Kinase: PTK6 (protein tyrosine kinase 6)
Organism: Homo sapiens
Source: KEA3, PhosphoSitePlus 2021 library
Content: substrates from PhosphoSitePlus

Substrates (9):
AKT1, ARAP1, ARHGAP5, BCAR1, CTNNB1, PTK6, PXN, STAP2, STAT5B
